Organism: Homo sapiens
Source: Enrichr library BioPlex 2017
Set type: proteins that physically interact with the named protein or belong to its complex
Resource: http://bioplex.hms.harvard.edu/

Genes (18):
- A1BG (alpha-1-B glycoprotein)
- ACSM5 (acyl-CoA synthetase medium chain family member 5)
- BPNT1 (3'(2'), 5'-bisphosphate nucleotidase 1)
- EIPR1 (EARP complex and GARP complex interacting protein 1)
- EMILIN1 (elastin microfibril interfacer 1)
- GATC (glutamyl-tRNA amidotransferase subunit C)
- GLMP (glycosylated lysosomal membrane protein)
- KLHL10 (kelch like family member 10)
- MRPL21 (mitochondrial ribosomal protein L21)
- NIT1 (nitrilase 1)
- NPY2R (neuropeptide Y receptor Y2)
- OTC (ornithine transcarbamylase)
- TBC1D22A (TBC1 domain family member 22A)
- THBS3 (thrombospondin 3)
- TMEM70 (transmembrane protein 70)
- TTC39B (tetratricopeptide repeat domain 39B)
- YBEY (ybeY metalloendoribonuclease)
- ZNG1A (Zn regulated GTPase metalloprotein activator 1A)

Gene list: FDXR
